carbon-carbon lyase activity
Arabidopsis thaliana, Gene Ontology annotations

Catalysis of the cleavage of C-C bonds by other means than by hydrolysis or oxidation, or conversely adding a group to a double bond.

Identifier: GO:0016830
Parent terms: is a lyase activity
Child terms with annotated genes: DNA photolyase activity (6); 3,4-dihydroxy-2-butanone-4-phosphate synthase activity (3); carboxy-lyase activity (71); aldehyde-lyase activity (24); oxo-acid-lyase activity (19); GTP 3',8'-cyclase activity (1); phosphomethylpyrimidine synthase activity (1); aldehyde oxygenase (deformylating) activity (2)
Aspect: molecular function
Evidence codes: IEA electronic annotation

Genes annotated directly: enables, IEA (11):
AAS AT3G17720 DPL1 EMB1075 GAD GAD2 GAD3 GAD4 GAD5 THIC TYRDC

Further genes annotated to more specific terms (113):
- ADC1 (arginine decarboxylase 1)
- ADC2 (arginine decarboxylase 2)
- ADCL (D-aminoacid aminotransferase-like PLP-dependent enzymes superfamily protein)
- ALL1 (aldolase like)
- ASA1 (anthranilate synthase alpha subunit 1)
- ASA2 (anthranilate synthase 2)
- ASB1 (anthranilate synthase beta subunit 1)
- AT1G18270 (ketose-bisphosphate aldolase class-II family protein)
- AT1G21440 (Phosphoenolpyruvate carboxylase family protein)
- AT1G24807 (Glutamine amidotransferase type 1 family protein)
- AT1G24909 (Glutamine amidotransferase type 1 family protein)
- AT1G25083 (Glutamine amidotransferase type 1 family protein)
- AT1G25155 (Glutamine amidotransferase type 1 family protein)
- AT1G73050 (Glucose-methanol-choline (GMC) oxidoreductase family protein)
- AT1G75200 (flavodoxin family protein / radical SAM domain-containing protein)
- AT1G77060 (Phosphoenolpyruvate carboxylase family protein)
- AT2G03690 (coenzyme Q biosynthesis Coq4 family protein / ubiquinone biosynthesis Coq4 family protein)
- AT2G04400 (Aldolase-type TIM barrel family protein)
- AT2G05140 (phosphoribosylaminoimidazole carboxylase family protein / AIR carboxylase family protein)
- AT2G07732 (Ribulose bisphosphate carboxylase large chain, catalytic domain-containing protein)
- AT2G26800 (Aldolase superfamily protein)
- AT2G35450 (catalytic/ hydrolase)
- AT2G37690 (phosphoribosylaminoimidazole carboxylase, putative / AIR carboxylase)
- AT3G02770 (Ribonuclease E inhibitor RraA/Dimethylmenaquinone methyltransferase)
- AT3G14390 (Pyridoxal-dependent decarboxylase family protein)
- AT3G17717 (S-adenosylmethionine decarboxylase proenzyme)
- AT3G25570 (Adenosylmethionine decarboxylase family protein)
- AT3G54250 (GHMP kinase family protein)
- AT3G54470 (uridine 5'-monophosphate synthase / UMP synthase (PYRE-F) (UMPS))
- AT3G55870 (ADC synthase superfamily protein)
- AT4G02610 (Aldolase-type TIM barrel family protein)
- AT4G04320 (malonyl-CoA decarboxylase family protein)
- AT4G10750 (Phosphoenolpyruvate carboxylase family protein)
- AT4G33070 (Thiamine pyrophosphate dependent pyruvate decarboxylase family protein)
- AT5G01320 (Thiamine pyrophosphate dependent pyruvate decarboxylase family protein)
- AT5G11880 (Pyridoxal-dependent decarboxylase family protein)
- AT5G15950 (Adenosylmethionine decarboxylase family protein)
- AT5G16450 (Ribonuclease E inhibitor RraA/Dimethylmenaquinone methyltransferase)
- AT5G17380 (Thiamine pyrophosphate dependent pyruvate decarboxylase family protein)
- AT5G48220 (Aldolase-type TIM barrel family protein)
- AT5G56260 (Ribonuclease E inhibitor RraA/Dimethylmenaquinone methyltransferase)
- AT5G57890 (Glutamine amidotransferase type 1 family protein)
- ATHAL3B (Flavoprotein)
- AtMg00280
- AUD1 (NAD(P)-binding Rossmann-fold superfamily protein)
- AXS1 (UDP-D-apiose/UDP-D-xylose synthase 1)
- AXS2 (UDP-D-apiose/UDP-D-xylose synthase 2)
- BUD2 (Adenosylmethionine decarboxylase family protein)
- CER1 (Fatty acid hydroxylase superfamily)
- CER3 (Fatty acid hydroxylase superfamily)
- CNX2 (cofactor of nitrate reductase and xanthine dehydrogenase 2)
- CRY1 (cryptochrome 1)
- CRY2 (cryptochrome 2)
- CRY3 (cryptochrome 3)
- CXE20 (carboxyesterase 20)
- ECHID (enoyl-CoA hydratase/isomerase D)
- FBA1 (fructose-bisphosphate aldolase 1)
- FBA2 (fructose-bisphosphate aldolase 2)
- FBA4 (Aldolase superfamily protein)
- FBA5 (Aldolase superfamily protein)
- FBA6 (Aldolase superfamily protein)
- FBA7 (Aldolase superfamily protein)
- FBA8 (Aldolase superfamily protein)
- FOLB1 (Dihydroneopterin aldolase)
- FOLB2 (Dihydroneopterin aldolase)
- FOLB3 (Dihydroneopterin aldolase)
- GCH (GTP cyclohydrolase II)
- HAL3A (HAL3-like protein A)
- HEME1 (Uroporphyrinogen decarboxylase)
- HEME2 (Uroporphyrinogen decarboxylase)
- HTH (Glucose-methanol-choline (GMC) oxidoreductase family protein)
- ICL (isocitrate lyase)
- MES5 (methyl esterase 5)
- MVD1 (mevalonate diphosphate decarboxylase 1)
- NADP-ME1 (NADP-malic enzyme 1)
- NADP-ME2 (NADP-malic enzyme 2)
- NADP-ME3 (NADP-malic enzyme 3)
- NADP-ME4 (NADP-malic enzyme 4)
- PAD3 (Cytochrome P450 superfamily protein)
- PCK1 (phosphoenolpyruvate carboxykinase 1)
- PCK2 (phosphoenolpyruvate carboxykinase 2)
- PDC2 (pyruvate decarboxylase-2)
- PDC3 (pyruvate decarboxylase-3)
- PDE345 (Aldolase superfamily protein)
- PHR1
- PHR2 (photolyase/blue-light receptor 2)
- PPC1 (phosphoenolpyruvate carboxylase 1)
- PPC2 (phosphoenolpyruvate carboxylase 2)
- PPC3 (phosphoenolpyruvate carboxylase 3)
- PPC4 (phosphoenolpyruvate carboxylase 4)
- PSD1 (phosphatidylserine decarboxylase 1)
- PSD2 (phosphatidylserine decarboxylase 2)
- PSD3 (phosphatidylserine decarboxylase 3)
- rbcL (ribulose-1,5-bisphosphate carboxylase/oxygenase large subunit)
- RBCS1A (ribulose bisphosphate carboxylase small chain 1A)
- RBCS1B (Ribulose bisphosphate carboxylase (small chain) family protein)
- RBCS2B (Ribulose bisphosphate carboxylase (small chain) family protein)
- RBCS3B (Ribulose bisphosphate carboxylase (small chain) family protein)
- RIBA2 (riboflavin biosynthesis protein)
- RIBA3 (monofunctional riboflavin biosynthesis protein RIBA 3)
- SAMDC (S-adenosylmethionine decarboxylase)
- SPP1
- THA1 (threonine aldolase 1)
- THA2 (threonine aldolase 2)
- TSA1
- TTL
- UVR3 (DNA photolyase family protein)
- UXS1 (UDP-glucuronic acid decarboxylase 1)
- UXS3 (UDP-glucuronic acid decarboxylase 3)
- UXS4 (UDP-xylose synthase 4)
- UXS5 (UDP-XYL synthase 5)
- UXS6 (UDP-XYL synthase 6)
- YUC4 (Flavin-binding monooxygenase family protein)
